Organism: Homo sapiens
Source: Harmonizome dataset Rummagene Transcription Factor Associations 2026
Set type: transcription factor
Association: gene-transcription factor associations from automated text-mining of biomedical literature
Measurement: association by text-mining

Genes (907):
ABCG2, ABHD17C, ACAA2, ACBD5, ACE2, ACER2, ACOT7, ACOX1, ACTB, ACTN1, ADAM10, ADAM28, ADD1, ADGRF1, ADGRG7, ADH4, AFP, AGMO, AGR2, AGR3, AGRN, AHNAK, AIG1, AK4, AKAP1,
AKAP12, AKAP19, AKAP9, AKR1B10, AKR1C4, ALDH2, ALDOB, ALPI, ANG, ANGPTL4, ANKRD1, ANKRD12, ANO9, ANPEP, ANXA10, ANXA2, ANXA5, AP3S1, APOA4, APOB, APOBEC1, APOC3, APPL2, AQP11, AREG,
ARHGAP12, ARHGAP26, ARHGAP32, ARHGAP35, ARHGEF28, ARL14, ARMCX6, ARPC2, ASPHD2, ASS1, ATP10B, ATP2A3, ATP5F1A, ATP5MC2, ATP5MC3, ATP6V1A, ATRAID, AXL, B2M, B4GALT1, BAAT, BAIAP2L2, BANF1, BCL2L15, BCL9L,
BDKRB2, BEAN1, BEX3, BIRC3, BLTP1, BMP2, BMP4, BNIP5, BOLA3, BRSK1, BTD, BTG2, BTNL3, BTNL8, C17orf78, C19orf53, C2CD2L, C2orf72, C8G, CA12, CA9, CALB2, CALML4, CAMK2D, CAMK2N1,
CAPN15, CAPN5, CAPNS1, CASP5, CASP7, CAV1, CAVIN3, CBLB, CCDC170, CCDC68, CCK, CCL28, CCN1, CCNG2, CCNT2, CCRL2, CCT2, CCT6A, CCT7, CD14, CD151, CD164, CD24, CD2AP, CD36,
CD55, CD63, CD81, CDA, CDC42BPA, CDC42EP1, CDC42EP4, CDC42EP5, CDC50A, CDHR2, CDHR5, CDK2AP2, CDK5, CDS1, CEACAM5, CEACAM7, CEBPB, CEP170B, CES2, CETN2, CHLSN, CHP2, CHPF, CIAO2B, CIB2,
CIPC, CITED1, CKB, CKS2, CLASP1, CLCF1, CLDN1, CLDN2, CLDND1, CLIC5, CLINT1, CLRN3, CLSTN1, CLU, CMTM3, CNGA1, CNOT11, CNPY2, COL4A1, COL4A2, COL6A1, CORO2A, COX5A, CP, CPD,
CPE, CPNE1, CPPED1, CRACD, CREB3L1, CREB3L2, CREB3L3, CRIP1, CRTAP, CRYL1, CS, CSE1L, CSRP1, CST6, CSTB, CTDSPL2, CTSB, CTSD, CTSE, CTSZ, CUL3, CXCL3, CXCL8, CYB5R3, CYBRD1,
CYCS, CYP24A1, CYP2C18, CYP2C19, CYP2C8, CYP2C9, CYP2J2, CYP3A4, CYP4F12, CYP4F2, CYSTM1, DCBLD2, DDIT4, DDX3X, DDX60, DEDD2, DENND6B, DGAT2, DHCR7, DHRS1, DHRS11, DIDO1, DKK1, DNM1, DNTTIP1,
DPY19L1, DSC2, DST, DTD1, DUOX1, DUOX2, DUOXA1, DUOXA2, DYNC2I1, DYRK2, EBPL, ECH1, EDEM3, EDN1, EEF1A1, EEF1B2, EEF1G, EFNA2, EHBP1, EHD4, EIF4EBP1, EIF4EBP2, EIF5A, ELF2, ELF3,
ELFN2, ELOVL1, ELOVL7, ENAH, ENPP4, EP300, ERAL1, ERBB3, ERCC1, ERG28, ERLN, ERN2, ERO1A, ERRFI1, ESD, ESPN, ETNK1, ETS2, F2RL1, F3, FA2H, FADS1, FADS2, FADS6, FAM114A1,
FAM13A, FAM3D, FAM43A, FAT1, FAXDC2, FBLIM1, FBRS, FBXO28, FBXO32, FCGBP, FDPS, FFAR4, FGFBP1, FGFR2, FKBP1B, FLVCR1, FMN1, FMO5, FNIP2, FOXO1, FOXO3, FRYL, FSCN1, FSTL3, FTH1,
FUCA1, GADD45A, GADD45GIP1, GAK, GALM, GALNS, GALNT12, GALNT7, GAPDH, GATM, GCC2, GCNT1, GDPD1, GDPD2, GHITM, GJB1, GJB4, GLYR1, GNA11, GNAI2, GNAS, GNG12, GNPAT, GOLIM4, GOLM1,
GOLPH3L, GPA33, GPC1, GPI, GPN1, GPR15LG, GSDMB, GSTA2, GSTA4, GSTP1, GUCA2A, GUCA2B, GUK1, H1-2, H2BC5, HABP4, HADH, HDAC9, HECTD1, HECTD3, HELZ, HES1, HEXB, HIGD1A, HINT1,
HK2, HLA-G, HM13, HMGN1, HNRNPC, HNRNPD, HPGD, HRCT1, HSD11B2, HSD17B10, HSD17B2, HSD3B1, HSP90AB1, HSP90B1, HSPA8, HYAL1, HYOU1, ICAM1, ID1, IDH1, IER3, IFIT3, IFITM10, IFITM3, IGFBP1,
IGFBP3, IL1B, IL22RA1, IL2RG, IL32, INSC, INSIG1, IQGAP2, IRF8, IVNS1ABP, IYD, JMJD1C, JUNB, KALRN, KCNAB2, KCNK5, KCTD3, KIAA1217, KLC1, KLF3, KLF4, KLK11, KLK6, KLK7, KLK8,
KRT16, KRT18, KRT19, KRT20, KRT7, KRT8, KRTAP2-3, KYNU, LAMA1, LAMC1, LAMC2, LBH, LCN2, LCOR, LDHA, LDHB, LDHD, LEAP2, LGMN, LIMA1, LIPH, LITAF, LMO7, LPAR6, LPIN1,
LRG1, LRP1, LRRC19, LRRC8A, LSR, LTB, LYPD3, LYPD8, LZTS3, MAF, MALSU1, MALT1, MAOA, MAP1LC3B, MAP3K20, MAP4K3, MARVELD3, MAX, MBOAT1, MBOAT2, MCC, MCCC2, MDK, MEA1, MELTF,
MEP1A, MEP1B, MGAT5, MGLL, MGST1, MGST3, MIER1, MIER3, MIGA2, MKNK2, MLF1, MLLT3, MLPH, MMP1, MMP28, MMP7, MOB3B, MOGAT2, MORC4, MPHOSPH6, MRPL57, MRPS15, MSMO1, MT-CO3, MT-CYB,
MT-ND1, MT-ND2, MT-ND4L, MT1X, MTCH2, MTTP, MUC1, MUC13, MUC17, MUC3A, MX1, MXI1, MYADM, MYH14, MYL6, MYL9, MYO15B, MYO1A, MYO6, MYRF, MYRFL, NAAA, NAB2, NABP2, NAGK,
NAP1L1, NAT2, NBEAL2, NBR1, NCCRP1, NCOA6, NDNF, NDUFA1, NDUFA12, NDUFA13, NDUFA3, NDUFB7, NDUFB9, NDUFS6, NET1, NFKBIA, NHERF1, NHERF4, NIPAL1, NLN, NME4, NMU, NOX1, NPM1, NR4A2,
NRCAM, NSD3, NUDC, NUP50, NUTF2, OCIAD2, OLA1, OSBPL10, OSBPL5, OTOP3, OXTR, PABPC1, PAFAH1B3, PAG1, PAN3, PAPSS2, PARK7, PBLD, PBX1, PCK1, PCK2, PCLO, PDE9A, PDGFB, PDLIM1,
PDXK, PDZK1IP1, PEPD, PFN1, PFN2, PGD, PGM2L1, PGRMC1, PHACTR2, PHB1, PHC2, PHLDA2, PHYH, PIGR, PIK3C2A, PIP5K1B, PITPNC1, PLAAT3, PLAC8, PLAU, PLBD1, PLEKHM1, PLEKHS1, PLK2, PLLP,
PLOD2, PLP2, PLS1, PLXNB2, PMEPA1, PNISR, PNKD, POLR2F, PORCN, POU2F3, PPA1, PPARA, PPFIA3, PPIA, PPM1A, PPP1R14D, PPP1R18, PPP1R3B, PPP2R5A, PPP4R3B, PRAP1, PRDM1, PRDX6, PRKCD, PROCR,
PROM1, PROM2, PROSER2, PRR5L, PRRC2C, PSCA, PSMA3, PSMA5, PSMB4, PSMD11, PTK2B, PTP4A1, PTPRE, PTTG1IP, PYCARD, QSOX1, RAB27A, RAB27B, RAC2, RACK1, RAN, RAP1A, RAPGEFL1, RARRES1, RASA4,
RASSF6, RB1CC1, RBM47, RBP2, RBPMS, RDH10, RDX, REG4, RERE, RETREG1, RFK, RHOBTB3, RIN2, RIOK3, RITA1, RNASE1, RNASE4, RNMT, ROCK2, ROMO1, RPL10, RPL11, RPL12, RPL13, RPL14,
RPL15, RPL18A, RPL19, RPL22, RPL23A, RPL24, RPL26, RPL27, RPL27A, RPL28, RPL29, RPL3, RPL30, RPL32, RPL34, RPL35, RPL35A, RPL36, RPL36A, RPL37, RPL37A, RPL38, RPL39, RPL4, RPL5,
RPL6, RPL7A, RPL8, RPL9, RPLP0, RPLP1, RPLP2, RPS11, RPS12, RPS13, RPS14, RPS15, RPS15A, RPS16, RPS17, RPS19, RPS2, RPS23, RPS24, RPS25, RPS27, RPS27A, RPS28, RPS29, RPS3,
RPS3A, RPS4X, RPS5, RPS6, RPS7, RPS8, RPS9, RPTN, RRAS, RSL1D1, RUNX3, S100A10, S100A11, S100A16, S100A2, S100A6, S100G, SACK1E, SAR1B, SCAMP2, SCD, SCIN, SCN1B, SDHC, SDR16C5,
SEC14L1, SEC14L2, SEC61B, SELENOP, SELENOW, SEMA7A, SERF2, SERINC2, SERINC5, SERPINA1, SERPINB1, SERPINB8, SERPINB9, SERPINE1, SFN, SGK1, SH3BGRL2, SH3BGRL3, SH3BP1, SH3BP4, SIRPA, SKI, SLC10A2, SLC17A5, SLC22A23,
SLC25A23, SLC29A2, SLC2A1, SLC30A10, SLC34A3, SLC38A1, SLC38A2, SLC39A14, SLC39A4, SLC40A1, SLC44A2, SLC44A4, SLC45A3, SLC46A3, SLC51A, SLC52A3, SLC75A1, SLC7A11, SLC9A1, SMCO4, SMIM5, SMPD3, SNF8, SNX9, SOD2,
SORL1, SORT1, SOWAHA, SOWAHC, SOX13, SOX4, SP1, SPINK1, SPINK4, SPINT1, SPIRE2, SPNS2, SPRR3, SPSB1, SQOR, SRC, SRD5A3, SRI, SRM, SSBP3, SSR2, ST6GALNAC1, STAU2, STMN1, STOM,
STRN, STX1A, STX3, SULT1C2, SULT1E1, SUN2, SYBU, SYK, TACSTD2, TAGLN, TAOK1, TAOK3, TBCB, TBCK, TBX3, TCN1, TESC, TFF1, TFF2, TFF3, TGFBI, THBS1, TIMP1, TIMP2, TINAGL1,
TJP3, TLDC2, TM4SF20, TM4SF5, TMC5, TMEM132A, TMEM144, TMEM147, TMEM158, TMEM171, TMEM198, TMEM220, TMEM221, TMEM238L, TMEM253, TMEM50A, TMEM59, TMEM70, TMEM94, TMEM98, TMPRSS6, TMSB10, TMT1A, TNFRSF11A, TNFRSF12A,
TOMM40, TP53I11, TP53I3, TP53INP1, TP53INP2, TPM1, TPM4, TRANK1, TRIB3, TRIM31, TRIOBP, TRMT112, TRPV6, TSKU, TSPAN3, TSPAN7, TSPAN8, TST, TTC38, TUBB, TUBB2A, TUBB3, TUBB6, TXNIP, TXNRD1,
UBB, UBD, UBE2B, UGT2B15, UGT2B17, UGT2B7, ULK3, UNC5B, UPK3B, USF3, USP11, USP34, VDR, VEGFA, VGLL1, VIL1, VIM, VIPR1, VMP1, VNN1, VSIG1, VWA1, WIPF3, WNT7A, XPNPEP2,
YBX1, YPEL3, YWHAQ, ZC3H18, ZG16, ZNF503, ZYX

Set: PMC11551338-pnas.2411189121.sd01.xlsx-VDR-Unnamed_0_VDR
Study: PMC11551338
